K48-linked deubiquitinase activity
Macaca mulatta, Gene Ontology annotations

Hydrolysis of a ubiquitin unit from a ubiquitinated protein linked via the Lys48 residue of ubiquitin.

Identifier: GO:1990380
Synonyms: K48-specific deubiquitinase activity; K48-specific deubiquitinating activity; Lys48-specific deubiquitinase activity
Parent terms: is a deubiquitinase activity
Aspect: molecular function
Evidence codes: IBA biological aspect of ancestor; IEA electronic annotation

Genes annotated directly (5):
- MINDY2 (MINDY lysine 48 deubiquitinase 2): enables, IBA; IEA
- MINDY1 (MINDY lysine 48 deubiquitinase 1): enables, IEA; IBA
- MINDY3 (MINDY lysine 48 deubiquitinase 3): enables, IEA; IBA
- MINDY4 (MINDY lysine 48 deubiquitinase 4): enables, IEA; IBA
- MINDY4B (MINDY family member 4B): enables, IBA; IEA

Genes annotated directly: enables, IEA (12):
USP26, DESI2, USP8, USP15, OTUD7B, OTUD5, USP27X, USP7, USP36, USP13, USP9X, YOD1
